# 1-alpha,25-dihydroxyvitamin D3 24-hydroxylase activity

Organism: Homo sapiens
Source: Gene Ontology annotations
Aspect: molecular function
Evidence codes: EXP inferred from experiment; IBA biological aspect of ancestor; IDA direct assay; IEA electronic annotation; TAS traceable author statement

Catalysis of the hydroxylation of C-24 of 1-alpha,25-hydroxycholecalciferol (25-hydroxyvitamin D3; calcitriol).

Genes annotated directly (1):
- CYP24A1 (cytochrome P450 family 24 subfamily A member 1): enables, EXP PMID:15574355; IDA PMID:16617161; EXP PMID:21675912; IDA PMID:24893882; 5 more

Identifier: GO:0030342
Synonyms: 1,25-(OH)2D3 24-hydroxylase activity; calcitriol 24-hydroxylase activity
Parent terms: is a vitamin D 24-hydroxylase activity
